Organism: Drosophila melanogaster
Source: Gene Ontology annotations
Aspect: biological process
Evidence codes: IEA electronic annotation

Genes annotated directly (1):
- DAT (Dopamine transporter): involved in, IEA

GO term: catecholamine uptake
The directed movement of catecholamine into a cell.
Identifier: GO:0090493
Parent terms: is a organic hydroxy compound transport; is a nitrogen compound transport
Child terms with annotated genes: dopamine uptake (1)
